Organism: Arabidopsis thaliana
Source: Gene Ontology annotations
Aspect: biological process
Evidence codes: IMP mutant phenotype

Genes annotated directly (10):
- AT2G41800 (imidazolonepropionase (Protein of unknown function, DUF642)): involved in, IMP PMID:27968989
- AT3G01015 (TPX2 (targeting protein for Xklp2) protein family): involved in, IMP PMID:29167353; IMP PMID:31638649
- AT4G32460 (choice-of-anchor C domain protein, putative (Protein of unknown function, DUF642)): involved in, IMP PMID:30253266
- BIL4 (Bax inhibitor-1 family protein): involved in, IMP PMID:19202280
- BRH1 (brassinosteroid-responsive RING-H2): involved in, IMP PMID:12012249
- ER: acts upstream of or within, IMP PMID:8624444
- PIF3 (phytochrome interacting factor 3): involved in, IMP PMID:31638649
- PIF4 (phytochrome interacting factor 4): acts upstream of or within, IMP PMID:36063057
- PTAC12 (plastid transcriptionally active 12): acts upstream of or within, IMP PMID:36063057
- SWP (RNA polymerase II transcription mediator): acts upstream of or within, IMP PMID:36063057

Shown not to apply (1):
- PTAC12 : acts upstream of or within, IMP PMID:25944101

Further genes annotated to more specific terms (55):
- VPS45 (vacuolar protein sorting 45)
- emb2737 (embryo defective 2737)
- RGF2 (root meristem growth factor-like protein)
- NGA3 (AP2/B3-like transcriptional factor family protein)
- GSO2 (Leucine-rich repeat transmembrane protein kinase)
- RGF3 (root meristem growth factor)
- CEP7
- AT1G59835 (DNA-directed RNA polymerase II subunit RPB1-like protein)
- AT3G02242 (root meristem growth factor-like protein)
- RGF7 (root meristem growth factor-like protein)
- NGA4 (AP2/B3-like transcriptional factor family protein)
- CLE18 (CLAVATA3/ESR-RELATED 18)
- AT3G50610 (DNA-directed RNA polymerase II subunit RPB1-like protein)
- ATPC2 (ATPase, F1 complex, gamma subunit protein)
- ATX1
- AT1G05577 (UPSTREAM OF FLC protein (DUF966))
- AT4G34600 (uncharacterized protein)
- AT3G46110 (UPSTREAM OF FLC-like protein (DUF966))
- CRY2 (cryptochrome 2)
- CEP8
- AT3G60650 (uncharacterized protein)
- AT5G10150 (UPSTREAM OF FLC protein (DUF966))
- AT2G35612 (copper amine oxidase family protein)
- AT1G47485 (carboxy-terminally encoded peptide protein)
- NGA1 (AP2/B3-like transcriptional factor family protein)
- MYB36 (myb domain protein 36)
- AT2G23440 (uncharacterized protein)
- AT2G16385 (aspartate carbamoyltransferase)
- CLE6 (CLAVATA3/ESR-RELATED 6)
- CSI1 (binding protein)
- AT5G66816 (DNA-directed RNA polymerase II subunit RPB1-like protein)
- RGF6 (root meristem growth factor)
- AT5G08520 (Duplicated homeodomain-like superfamily protein)
- NGA2 (AP2/B3-like transcriptional factor family protein)
- RGF5 (root meristem growth factor)
- AT2G28150 (UPSTREAM OF FLC protein (DUF966))
- AT5G66815 (uncharacterized protein)
- CRY1 (cryptochrome 1)
- MYB101 (myb domain protein 101)
- CEP10
- RGF1 (root meristem growth factor 1)
- RGF9 (root meristem growth factor)
- AT2G23445 (uncharacterized protein)
- AT4G14720 (TIFY domain/Divergent CCT motif family protein)
- PHOT1 (phototropin 1)
- CPC (Homeodomain-like superfamily protein)
- SUB (Leucine-rich repeat protein kinase family protein)
- GL2 (HD-ZIP IV family of homeobox-leucine zipper protein with lipid-binding START domain-containing protein)
- CYCD3;2 (CYCLIN D3;2)
- GSO1 (Leucine-rich repeat transmembrane protein kinase)
- NINJA (Putative interactor of JAZ)
- ATMIN7 (HOPM interactor 7)
- RGF8 (root meristem growth factor)
- AT5G59790 (UPSTREAM OF FLC protein (DUF966))
- ABCB19 (ATP binding cassette subfamily B19)

GO term: regulation of plant organ morphogenesis
Any process that modulates the frequency, rate or extent of plant organ morphogenesis.
Identifier: GO:1905421
Parent terms: is a regulation of anatomical structure morphogenesis
Regulates: regulates plant organ morphogenesis
Child terms with annotated genes: regulation of leaf morphogenesis (26); regulation of root morphogenesis (30)
